microRNA set: AOC3
Species: Homo sapiens
Database: miEAA, miRTarBase mature

microRNAs (14):
hsa-miR-1282, hsa-miR-335-3p, hsa-miR-766-5p, hsa-miR-873-5p, hsa-miR-6504-3p, hsa-miR-126-5p, hsa-miR-6800-5p, hsa-miR-5580-3p, hsa-miR-6765-3p, hsa-miR-765, hsa-miR-556-3p, hsa-miR-3622b-3p, hsa-miR-4699-5p, hsa-miR-3622a-3p
